# MSC (musculin)

Organism: Homo sapiens
Source: ChEA3 tissue library, prostate
Content: genes co-expressed with the factor in samples of this tissue

Co-expressed genes (300):
OR10H1, GRAMD4P8, C16orf54, RP11-32B5.5, RP11-332P22.2, KIF12, KLF2P3, POTEB3, AC136896.2, RP11-983G14.2, GRAMD4P4, RLN1, GRAMD4P1, SERHL2, PXDNL, RP11-403B2.10, POTEB2, RELN, VN1R68P, KLF2P1, RP1-161N10.1, RP3-391O22.3, POTEC, GRAMD4P2, CACNA1G,
RP11-298C3.2, GRAMD4P5, POTEJ, CXADRP2, RP11-294C11.10, SLC36A1, PPATP1, SLC26A5, GRAMD4P6, RP11-294C11.7, CPLX1, RP11-536C10.9, SNX18P2, MRGPRD, GPR176, AC018696.1, RP11-90D4.4, KLF2P2, DNAH9, GRID2IP, C1QTNF3, GABRG3, SPTBN4, KCTD8, LA16C-3G11.7,
RPP40P1, FAR2P4, RRP7A, FAR2P3, OMP, IRX1, PRKG2, UBE2FP2, RP11-114M1.3, RP11-536C10.5, SNX18P8, BX072566.1, RARRES2P2, RP4-581O6.1, GMNC, RRP7BP, PHLDB3, TRPM8, CYP4F35P, POTEE, RP11-556G22.1, RP11-536C10.21, CCDC154, PROP1, SUPT3H,
ZMIZ1, KCNH6, CYP2D6, SLC23A1, PTPRN2, RP11-19G24.1, MON1B, AC011998.2, RP11-582E3.5, TFF3, RP5-1170D6.1, OR2BH1P, AC074141.1, RP5-1187M17.10, DGKD, VN1R104P, AC208162.1, AC225828.1, AC254847.1, RP11-294C11.1, PKD1P5, OR11J2P, RP5-1050K3.3, UPK3B, FLG,
PAOX, UNC5A, NF1P2, CACNG4, RP11-5A19.5, ELFN2, FFAR3, CDY4P, CLEC18A, RP11-1112G13.3, APCDD1, NF1P9, SDK2, CNN2P2, NTNG1, RP11-433A19.2, OR4K12P, CYP4F30P, ANPEP, PNPLA7, ZNF853, PROB1, ANKRD20A11P, RP11-274B21.4, OR2J1,
NPTXR, WFIKKN1, TRPA1, CBFA2T3, LAT2, PCDHA11, HMGB1P24, MEGF6, ATP2A1, PHYHD1, UPK3BP1, CES4A, COBL, CYP4F62P, MYO7A, POTEF, FTCD, CXCL12, SPATC1L, CHST8, MEIS3, HADHAP1, IRS2, MN1, FOXJ1,
OR11J5P, VEGFB, SCDP1, RP11-40C6.2, CLDN3, RP11-810K23.9, DGKI, MYH4, TBL1Y, AL161905.1, ELOA3P, ZAN, MYH1, IGHMBP2, POTEI, IL31RA, AC073869.2, FAR2P1, RAP1GAP, MYH8, STPG3, TEX101, RP11-641C17.3, MESP1, RP9P,
KLF2P4, LAG3, SPDEF, NTNG2, TSPOAP1, NWD1, CRB2, AGBL1, AL050303.11, PTPRCAP, CSKMT, MYO15B, RP3-384D21.2, DAPK1, POTEKP, ALOX5, CH17-39B16.2, CH507-42P11.8, COL1A2, SIT1, SYTL3, ENTPD8, TLX3, ALOX12P2, RPL36P20,
CAPN5, ZBTB16, DTX2P1, IRX2, CUX2, SLC1A4, GAL3ST4, C11orf21, IQSEC1, MTG1, AQP9, SHANK3, LZTS1, NAALADL1, HOXA2, MAPK4, CSF1R, RP11-810K23.10, SPART, CNR1, UNC13B, HTR3E, TRO, KCTD7, ATP2A3,
IGHEP2, SSPOP, CAMK1, LIPE, AC010240.3, RP11-536C10.13, RP4-764D2.1, ZNF862, MRC1, CH17-132F21.4, DGKA, RP11-492D6.3, CEND1P1, CLXN, AGAP1, NACAD, NPR2, FMOD, RP11-69H14.9, DLEC1P1, SASH1, FBXO46, TNS2, SNHG32, RP11-723C11.2,
PIGY, AKR1B1, MRPL49P2, LUZP6, TRBV28, VGLL3, CTBP1, RPS20P20, BTF3P12, CTC1, RP3-395C13.1, CAMKK2, PLK5, LSM3P4, IDUA, RFX1, MEGF8, PCDH12, PTPRT, CNPY3, ZHX2, AL645922.1, CR753845.1, PPP2R2C, RP11-249L21.4,
RNF152P1, CHRNA2, AVP, TUBB2B, RP11-250H24.7, UBE2QL1, OBSL1, HES7, PDE2A, MATK, LY6H, GPIHBP1, CTD-3088G3.8, HINT3, RP1-13D10.2, RPS6KA2, SPHK2, GUCA1A, RPL29P19, THSD7A, CLPS, RASAL2, FCGR2A, HEPACAM2, AF186192.5
